Organism: Canis lupus familiaris
Source: Gene Ontology annotations
Aspect: molecular function
Evidence codes: IBA biological aspect of ancestor; IEA electronic annotation

Genes annotated directly (1):
- ITPK1 (inositol-tetrakisphosphate 1-kinase): enables, IEA; IBA

GO term: inositol-3,4,5,6-tetrakisphosphate 1-kinase activity
Catalysis of the reaction: 1D-myo-inositol 3,4,5,6-tetrakisphosphate + ATP = 1D-myo-inositol 1,3,4,5,6-pentakisphosphate + ADP + H+.
Identifier: GO:0047325
Synonyms: inositol 3,4,5,6-tetrakisphosphate 1-kinase activity
Parent terms: is a inositol tetrakisphosphate kinase activity
